# SREBF2 (sterol regulatory element binding transcription factor 2) (part 7 of 8)

Organism: Homo sapiens
Source: GTRD 20.06
Method: at least one ChIP-seq meta-cluster of the factor in the promoter, -1000 to +100 bp from the transcription start site

Bound genes, continued:
PPP3CA-DT, PPP3CB, PPP3CB-AS1, PPP3CC, PPP3R1, PPP3R2, PPP4C, PPP4R1, PPP4R2, PPP4R2P3, PPP4R3A, PPP4R3B, PPP4R3B-DT, PPP4R4, PPP5C, PPP5D1P, PPP6R1, PPP6R2, PPP6R3, PPT1, PPT2, PPT2-EGFL8, PPTC7, PPWD1, PQBP1,
PRADC1, PRAF2, PRAG1, PRAM1, PRAME, PRANCR, PRC1, PRCC, PRCD, PRCP, PRDM1, PRDM10, PRDM10-DT, PRDM11, PRDM12, PRDM14, PRDM15, PRDM16, PRDM16-DT, PRDM2, PRDM4, PRDM5, PRDM6, PRDM6-AS1, PRDM8,
PRDM9, PRDX1, PRDX2, PRDX3, PRDX4, PRDX5, PRDX6, PREB, PRECSIT, PRELID1, PRELID1P1, PRELID2, PRELID3A, PRELID3B, PREP, PREPL, PREX1, PREX2, PRG2, PRH1, PRH1-PRR4, PRICKLE1, PRICKLE2, PRICKLE3, PRIM1,
PRIMA1, PRIMPOL, PRKAA1, PRKAA2, PRKAB1, PRKAB1-AS1, PRKAB2, PRKACA, PRKACB, PRKACG, PRKAG1, PRKAG2, PRKAG2-AS2, PRKAG3, PRKAR1A, PRKAR1B, PRKAR1B-AS1, PRKAR1B-AS2, PRKAR2A, PRKAR2A-AS1, PRKAR2B, PRKCA, PRKCB, PRKCD, PRKCE,
PRKCG, PRKCH, PRKCI, PRKCQ, PRKCQ-AS1, PRKCSH, PRKCZ, PRKCZ-AS1, PRKD1, PRKD2, PRKD3, PRKD3-DT, PRKDC, PRKG1, PRKG2, PRKN, PRKRA, PRKRIP1, PRKX, PRKY, PRLHR, PRLR, PRMT1, PRMT2, PRMT2IP,
PRMT3, PRMT5, PRMT5-DT, PRMT6, PRMT7, PRMT8, PRMT9, PRNP, PROCA1, PROCR, PRODH2, PRODHLP, PROK2, PROKR1, PROM1, PRORP, PRORSD1P, PROS1, PROSER1, PROSER2, PROSER3, PROX1, PROX1-AS1, PRP4K, PRPF18,
PRPF19, PRPF3, PRPF31, PRPF38A, PRPF38B, PRPF39, PRPF39-DT, PRPF4, PRPF40A, PRPF40B, PRPF6, PRPF8, PRPH, PRPS1, PRPS2, PRPSAP1, PRPSAP2, PRR11, PRR12, PRR13, PRR14, PRR14L, PRR15, PRR16, PRR19,
PRR22, PRR23A, PRR23C, PRR23E, PRR29-AS1, PRR3, PRR36, PRR4, PRR5, PRR5-ARHGAP8, PRR5L, PRRC1, PRRC2A, PRRC2B, PRRC2C, PRRG1, PRRG2, PRRG3, PRRG4, PRRT1, PRRT1B, PRRT2, PRRT3, PRRT4, PRRX2,
PRRX2-AS1, PRSS12, PRSS21, PRSS23, PRSS27, PRSS3, PRSS30P, PRSS35, PRSS36, PRSS42P, PRSS47P, PRSS56, PRTFDC1, PRTG, PRUNE1, PRUNE2, PRXL2A, PRXL2B, PRXL2C, PSAP, PSAT1, PSCA, PSD, PSD2-AS1, PSD4,
PSEN1, PSEN2, PSENEN, PSIP1, PSKH1, PSMA1, PSMA2, PSMA3, PSMA3-AS1, PSMA4, PSMA5, PSMA6, PSMA7, PSMA8, PSMB1, PSMB10, PSMB2, PSMB3, PSMB4, PSMB6, PSMB7, PSMB8, PSMB9, PSMC1, PSMC2,
PSMC3, PSMC3IP, PSMC4, PSMC5, PSMC6, PSMD1, PSMD10, PSMD11, PSMD12, PSMD13, PSMD14, PSMD14-DT, PSMD2, PSMD3, PSMD4, PSMD5, PSMD7, PSMD7-DT, PSMD8, PSMD9, PSME1, PSME2, PSME3, PSME3IP1, PSME4,
PSMF1, PSMG1, PSMG2, PSMG3, PSMG3-AS1, PSMG4, PSORS1C1, PSPH, PSRC1, PSTK, PSTPIP1, PSTPIP2, PTAR1, PTBP1, PTBP2, PTBP3, PTCD1, PTCD2, PTCD3, PTCH1, PTCH2, PTCHD1, PTCHD4, PTDSS1, PTDSS2,
PTEN, PTENP1, PTENP1-AS, PTER, PTF1A, PTGDR, PTGDS, PTGER1, PTGER2, PTGER3, PTGER4, PTGES, PTGES2, PTGES2-DT, PTGES3, PTGES3L, PTGES3L-AARSD1, PTGFR, PTGIR, PTGR1, PTGR2, PTGR3, PTGS1, PTGS2, PTH1R,
PTH2, PTH2R, PTHLH, PTK2, PTK2B, PTK6, PTK7, PTMA, PTMAP5, PTMS, PTOV1, PTOV1-AS1, PTOV1P1, PTP4A1, PTP4A2, PTP4A3, PTPA, PTPDC1, PTPMT1, PTPN1, PTPN11, PTPN12, PTPN13, PTPN14, PTPN18,
PTPN2, PTPN21, PTPN22, PTPN23, PTPN23-DT, PTPN4, PTPN5, PTPN6, PTPN7, PTPN9, PTPRA, PTPRB, PTPRC, PTPRD, PTPRD-AS1, PTPRD-DT, PTPRE, PTPRF, PTPRH, PTPRK, PTPRM, PTPRN, PTPRN2, PTPRO, PTPRS,
PTPRT, PTPRT-DT, PTPRU, PTPRVP, PTPRZ1, PTRH1, PTRH2, PTRHD1, PTS, PTTG1IP, PTX3, PUDP, PUF60, PUM1, PUM2, PUM3, PURA, PURB, PURG, PUS1, PUS10, PUS3, PUS7, PUS7L, PUSL1,
PVALB, PVR, PVT1, PWP1, PWWP2A, PWWP2B, PWWP3A, PXDC1, PXDNL, PXK, PXMP2, PXMP4, PXN, PXN-AS1, PXT1, PXYLP1, PYCARD, PYCR1, PYCR2, PYCR3, PYDC1, PYGB, PYGL, PYGO1, PYGO2,
PYM1, PYROXD1, PYURF, PYY, PYY2, QARS1, QDPR, QKI, QPCT, QPCTL, QPRT, QRFP, QRICH1, QRICH2, QRSL1, QSER1, QSOX1, QSOX2, QTGAL, QTMAN, QTMAN-AS1, QTRT1, QTRT2, R3HCC1, R3HCC1L,
R3HDM1, R3HDM2, R3HDM2-DT, R3HDML, R3HDML-AS1, RAB10, RAB11A, RAB11B, RAB11B-AS1, RAB11FIP1, RAB11FIP2, RAB11FIP3, RAB11FIP4, RAB11FIP5, RAB12, RAB13, RAB14, RAB15, RAB17, RAB17-DT, RAB18, RAB1A, RAB1B, RAB20, RAB21,
RAB22A, RAB23, RAB24, RAB26, RAB27A, RAB27B, RAB28, RAB29, RAB2A, RAB2B, RAB30, RAB30-DT, RAB31, RAB32, RAB33A, RAB33B, RAB33B-AS1, RAB34, RAB35, RAB35-AS1, RAB36, RAB37, RAB39A, RAB3A, RAB3C,
RAB3D, RAB3GAP1, RAB3GAP2, RAB3IL1, RAB3IP, RAB3IP-DT, RAB40AL, RAB40B, RAB40C, RAB41, RAB42, RAB43, RAB4A, RAB4A-AS1, RAB4B, RAB5A, RAB5B, RAB5C, RAB5IF, RAB6A, RAB6B, RAB6D, RAB7A, RAB7B, RAB8A,
RAB8B, RAB9A, RAB9B, RABAC1, RABEP1, RABEP2, RABEPK, RABGAP1, RABGAP1L, RABGAP1L-DT, RABGEF1, RABGGTA, RABGGTB, RABIF, RABL2B, RABL3, RABL6, RAC1, RAC2, RAC3, RACGAP1, RACK1, RAD1, RAD17, RAD18,
RAD21, RAD21-AS1, RAD23A, RAD23B, RAD50, RAD51, RAD51-AS1, RAD51AP1, RAD51C, RAD51D, RAD52, RAD54B, RAD54L, RAD9A, RAD9B, RADIL, RADX, RAE1, RAET1E-AS1, RAET1K, RAF1, RAG1, RAI1, RAI14, RALA,
RALB, RALBP1, RALBP1P1, RALGAPA1, RALGAPA1P1, RALGAPA2, RALGAPB, RALGDS, RALGPS1, RALGPS2, RALY, RALYL, RAMAC, RAMP1, RAMP2, RAMP2-AS1, RAMP3, RAN, RANBP1, RANBP10, RANBP2, RANBP3, RANBP3-DT, RANBP6, RANBP9,
RANGAP1, RANGRF, RAP1B, RAP1GAP, RAP1GAP2, RAP1GDS1, RAP2A, RAP2B, RAP2C, RAP2C-AS1, RAP2CP1, RAPGEF1, RAPGEF2, RAPGEF3, RAPGEF4, RAPGEF4-AS1, RAPGEF5, RAPGEF6, RAPGEFL1, RAPH1, RAPSN, RARA, RARG, RARRES1, RARRES2,
RARRES2P10, RARRES2P5, RARRES2P6, RARRES2P9, RARS1, RARS2, RASA1, RASA2, RASA3, RASA4, RASA4B, RASAL1, RASAL2, RASAL2-AS1, RASAL3, RASD1, RASD2, RASGEF1A, RASGEF1B, RASGEF1C, RASGRF1, RASGRF2, RASGRP1, RASGRP2, RASGRP3,
RASIP1, RASL10A, RASL10B, RASL11B, RASL12, RASSF1, RASSF1-AS1, RASSF10, RASSF2, RASSF3, RASSF3-AS1, RASSF4, RASSF5, RASSF7, RASSF8, RASSF8-AS1, RAVER1, RAVER2, RAX, RAX2, RB1, RB1-DT, RB1CC1, RBAK, RBAK-RBAKDN,
RBAKDN, RBBP4, RBBP5, RBBP6, RBBP7, RBBP8, RBCK1, RBFA, RBFADN, RBFOX1, RBFOX2, RBFOX3, RBIS, RBKS, RBL1, RBL2, RBM10, RBM11, RBM12, RBM12B, RBM12B-DT, RBM14, RBM14-RBM4, RBM15, RBM15-AS1,
RBM15B, RBM17, RBM18, RBM20, RBM23, RBM24, RBM25, RBM26, RBM26-AS1, RBM27, RBM27-POU4F3, RBM28, RBM3, RBM33, RBM33-DT, RBM34, RBM38, RBM39, RBM39P1, RBM4, RBM42, RBM44, RBM45, RBM46, RBM47,
RBM48, RBM4B, RBM5, RBM6, RBM7, RBM8A, RBMS1, RBMS3, RBMX2, RBMXL1, RBMXL2, RBP1, RBP4, RBPJ, RBPJL, RBPMS, RBPMS-AS1, RBPMS2, RBSN, RBX1, RC3H1, RC3H1-DT, RC3H2, RCAN1, RCAN2,
RCAN2-DT, RCBTB1, RCBTB2, RCC1, RCC1L, RCC2, RCCD1, RCE1, RCHY1, RCL1, RCN1, RCN2, RCN3, RCOR1, RCOR2, RCOR3, RCSD1, RDH10, RDH12, RDH13, RDH14, RDH5, RDUR, RDX, RDXP1,
REC8, RECK, RECQL, RECQL4, RECQL5, REEP1, REEP2, REEP3, REEP4, REEP5, REEP6, REL, REL-DT, RELA, RELB, RELL1, RELL2, RELN, RELT, REM1, REN, RENBP, REPIN1, REPS1, REPS2,
RER1, RERE, RESF1, RESP18, REST, RET, RETREG1, RETREG2, RETREG3, RETSAT, REV1, REV3L, REX1BD, REXO1, REXO2, REXO4, REXO5, RF02164, RFC1, RFC2, RFC3, RFC4, RFC5, RFESD, RFFL,
RFK, RFT1, RFTN1, RFWD3, RFX1, RFX2, RFX2-AS1, RFX3, RFX4, RFX5, RFX5-AS1, RFX6, RFX7, RFX8, RFXANK, RFXAP, RGCC, RGL1, RGL2, RGL3, RGMA, RGMB, RGMB-AS1, RGP1, RGPD3,
RGPD8, RGS1, RGS10, RGS12, RGS14, RGS16, RGS18, RGS19, RGS2, RGS20, RGS22, RGS3, RGS5, RGS6, RGS7, RGS8, RGS9, RGS9BP, RHBDD1, RHBDD2, RHBDD3, RHBDF1, RHBDF2, RHBDL3, RHBG,
RHCE, RHCG, RHEB, RHEBL1, RHEX, RHNO1, RHOA, RHOB, RHOBTB1, RHOBTB2, RHOBTB3, RHOC, RHOD, RHOF, RHOG, RHOH, RHOQ, RHOT1, RHOT1P1, RHOT2, RHOU, RHOV, RHOXF1P1, RHOXF1P2, RHPN1,
RHPN1-AS1, RIBC1, RIBC2, RIC1, RIC3, RIC3-DT, RIC8A, RIC8B, RICTOR, RIDA, RIF1, RIIAD1, RILP, RILPL1, RILPL2, RIMKLA, RIMKLB, RIMOC1, RIMS1, RIMS2, RIMS3, RIMS4, RIN1, RIN2, RIN3,
RING1, RINL, RINT1, RIOK1, RIOK2, RIOK3, RIOX1, RIOX2, RIPK1, RIPK2, RIPOR1, RIPOR2, RIPOR3, RIPPLY2, RIPPLY3, RIT1, RITA1, RLF, RLIG1, RLIM, RLN1, RLN3, RMC1, RMDN1, RMDN2,
RMDN3, RMI1, RMI2, RMND1, RMND5A, RMND5B, RMP24, RMP64, RMRP, RN7SK, RN7SKP11, RN7SKP114, RN7SKP175, RN7SKP178, RN7SKP190, RN7SKP210, RN7SKP223, RN7SKP241, RN7SKP276, RN7SKP52, RN7SL1, RN7SL105P, RN7SL122P, RN7SL160P, RN7SL187P,
RN7SL189P, RN7SL2, RN7SL263P, RN7SL266P, RN7SL274P, RN7SL290P, RN7SL3, RN7SL32P, RN7SL346P, RN7SL351P, RN7SL36P, RN7SL371P, RN7SL411P, RN7SL454P, RN7SL471P, RN7SL473P, RN7SL521P, RN7SL525P, RN7SL555P, RN7SL600P, RN7SL63P, RN7SL665P, RN7SL672P, RN7SL685P, RN7SL832P,
RN7SL838P, RNA5-8SP2, RNA5-8SP5, RNA5S12, RNA5S17, RNA5SP124, RNA5SP146, RNA5SP155, RNA5SP162, RNA5SP174, RNA5SP175, RNA5SP18, RNA5SP19, RNA5SP206, RNA5SP207, RNA5SP21, RNA5SP242, RNA5SP243, RNA5SP245, RNA5SP283, RNA5SP284, RNA5SP354, RNA5SP357, RNA5SP358, RNA5SP359,
RNA5SP41, RNA5SP415, RNA5SP429, RNA5SP44, RNA5SP441, RNA5SP442, RNA5SP488, RNA5SP492, RNA5SP528, RNA5SP530, RNA5SP532, RNA5SP55, RNA5SP60, RNA5SP74, RNA5SP77, RNA5SP82, RNASE11, RNASE4, RNASE6, RNASE7, RNASEH1, RNASEH1-DT, RNASEH2A, RNASEH2B, RNASEH2C,
RNASEK, RNASEK-C17orf49, RNASET2, RND1, RND2, RND3, RNF10, RNF103, RNF103-CHMP3, RNF11, RNF111, RNF113A, RNF113B, RNF114, RNF121, RNF122, RNF123, RNF126, RNF126P1, RNF13, RNF130, RNF135, RNF138, RNF139, RNF139-DT,
RNF14, RNF141, RNF144B, RNF145, RNF146, RNF149, RNF14P3, RNF150, RNF157, RNF157-AS1, RNF166, RNF167, RNF168, RNF169, RNF170, RNF175, RNF180, RNF181, RNF182, RNF183, RNF185, RNF187, RNF19A, RNF19B, RNF2,
RNF20, RNF207, RNF208, RNF212, RNF212B, RNF213, RNF213-AS1, RNF214, RNF215, RNF216, RNF216-IT1, RNF216P1, RNF217, RNF217-AS1, RNF220, RNF223, RNF227, RNF24, RNF26, RNF31, RNF32, RNF32-DT, RNF34, RNF38, RNF39,
RNF4, RNF40, RNF41, RNF43, RNF44, RNF5, RNF6, RNF7, RNF8, RNFT1, RNFT1-DT, RNFT2, RNGTT, RNH1, RNLS, RNMT, RNPC3, RNPC3-DT, RNPEP, RNPEPL1, RNPS1, RNU1-1, RNU1-108P, RNU1-114P, RNU1-125P,
RNU1-2, RNU1-38P, RNU1-5P, RNU1-6P, RNU11, RNU12, RNU2-17P, RNU2-2, RNU2-32P, RNU2-37P, RNU2-63P, RNU2-6P, RNU4-2, RNU4-41P, RNU4ATAC, RNU5B-1, RNU5D-1, RNU5E-1, RNU5E-6P, RNU5F-2P, RNU5F-7P, RNU6-1, RNU6-1013P, RNU6-1028P, RNU6-1105P,
RNU6-112P, RNU6-1148P, RNU6-1158P, RNU6-118P, RNU6-1209P, RNU6-1231P, RNU6-1237P, RNU6-1238P, RNU6-1276P, RNU6-140P, RNU6-15P, RNU6-163P, RNU6-2, RNU6-220P, RNU6-363P, RNU6-375P, RNU6-378P, RNU6-40P, RNU6-643P, RNU6-664P, RNU6-7, RNU6-703P, RNU6-781P, RNU6-793P, RNU6-8,
RNU6-826P, RNU6-9, RNU6-919P, RNU6-92P, RNU6-951P, RNU6ATAC, RNU6ATAC32P, RNU6ATAC9P, RNU7-1, RNU7-179P, RNU7-182P, RNU7-27P, RNVU1-1, RNVU1-14, RNVU1-15, RNVU1-17, RNVU1-18, RNVU1-19, RNVU1-2, RNVU1-21, RNVU1-22, RNVU1-26, RNVU1-27, RNVU1-28, RNVU1-2A,
RNVU1-3, RNVU1-31, RNVU1-4, RNVU1-6, RNVU1-7, RNY1, RNY3, RNY3P11, RNY4, RO60, ROBO1, ROBO2, ROBO3, ROCK1, ROCK1P1, ROCK2, ROGDI, ROM1, ROMO1, ROPN1L, ROR1, ROR2, RORA, RORA-AS1, RORB,
RORC, ROSSALIND, RP2, RP9, RPA1, RPA2, RPA3, RPAIN, RPAP1, RPAP2, RPAP3, RPE, RPGR, RPGRIP1, RPGRIP1L, RPH3A, RPL10, RPL10A, RPL10P15, RPL10P2, RPL12, RPL13, RPL13A, RPL13P5, RPL14,
RPL15, RPL17, RPL17-C18orf32, RPL17P41, RPL18, RPL18A, RPL18AP10, RPL21, RPL21P45, RPL22, RPL22L1, RPL23, RPL23A, RPL23AP5, RPL23AP79, RPL23AP82, RPL24, RPL26, RPL26L1, RPL26L1-AS1, RPL26P13, RPL27, RPL27A, RPL28, RPL29,
RPL3, RPL30, RPL31, RPL31P2, RPL31P21, RPL31P28, RPL31P29, RPL32, RPL32P3, RPL34, RPL34-DT, RPL34P5, RPL35, RPL35A, RPL35P10, RPL36, RPL36AL, RPL36P12, RPL37A, RPL37A-DT, RPL38, RPL39, RPL39L, RPL3L, RPL4,
RPL41, RPL5, RPL6, RPL7, RPL7A, RPL7AP77, RPL7AP8, RPL7AP83, RPL7L1, RPL7P44, RPL7P50, RPL8, RPL8P4, RPL8P5, RPL9, RPLP0, RPLP1, RPLP2, RPN1, RPN2, RPP14, RPP21, RPP25L, RPP38, RPP38-DT,
RPP40, RPPH1, RPRD1A, RPRD1B, RPRD2, RPRM, RPS10, RPS10-NUDT3, RPS11, RPS12, RPS13, RPS13P4, RPS13P8, RPS14, RPS15, RPS15A, RPS15P5, RPS15P9, RPS16, RPS17, RPS18, RPS18P1, RPS19, RPS19BP1, RPS2,
RPS20, RPS20P28, RPS21, RPS21-DT, RPS23, RPS24, RPS25, RPS26, RPS27, RPS27A, RPS27AP4, RPS27AP6, RPS27L, RPS28, RPS28P5, RPS29, RPS2P1, RPS2P10, RPS2P11, RPS2P17, RPS2P20, RPS2P28, RPS2P29, RPS2P31, RPS2P32,
RPS2P33, RPS2P34, RPS2P35, RPS2P4, RPS2P40, RPS2P46, RPS2P48, RPS2P50, RPS2P51, RPS2P54, RPS2P6, RPS2P7, RPS2P8, RPS3, RPS3A, RPS4XP16, RPS5, RPS6, RPS6KA1, RPS6KA2, RPS6KA4, RPS6KA5, RPS6KB2, RPS6KC1, RPS6KL1,
RPS7, RPS8, RPS9, RPSA, RPSAP17, RPSAP31, RPTOR, RPUSD1, RPUSD2, RPUSD3, RPUSD4, RRAD, RRAGA, RRAGB, RRAGC, RRAGC-DT, RRAGD, RRAS, RRAS2, RRBP1, RREB1, RRM1, RRM2, RRM2B, RRN3,
RRN3P1, RRP1, RRP12, RRP15, RRP1B, RRP36, RRP7A, RRP7BP, RRP8, RRP9, RRS1, RRS1-DT, RSAD1, RSAD2, RSBN1, RSBN1L, RSF1, RSL1D1, RSL24D1, RSPH1, RSPH1-DT, RSPH10B2, RSPH14, RSPH3, RSPH4A,
RSPH6A, RSPH9, RSPO1, RSPO2, RSPO3, RSPO4, RSPRY1, RSRC1, RSRC2, RSRP1, RSU1, RTBDN-AS1, RTCA, RTCB, RTEL1, RTEL1-TNFRSF6B, RTF1, RTF2, RTKN, RTKN2, RTL10, RTL5, RTL6, RTL8A, RTL8B,
RTL8C, RTN1, RTN2, RTN3, RTN4, RTN4IP1, RTN4R, RTN4RL1, RTN4RL1-AS1, RTN4RL2, RTP4, RTP5, RTRAF, RTTN, RUBCN, RUBCNL, RUFY1, RUFY2, RUFY3, RUMY1, RUMY2, RUMY4, RUNDC3A, RUNDC3B, RUNX1T1,
RUNX2, RUNX3, RUSC1, RUSC1-AS1, RUSC2, RUSF1, RUSF1-DT, RUVBL1, RUVBL1-AS1, RUVBL2, RWDD1, RWDD2A, RWDD2B, RWDD3, RWDD3-DT, RWDD4, RXFP3, RXFP4, RXRA, RXRG, RXYLT1, RYK, RYR1, RYR3, RYR3-DT,
S100A10, S100A11, S100A12, S100A14, S100A2, S100A4, S100A6, S100A8, S100A9, S100B, S100PBP, S100Z, S1PR1, S1PR2, S1PR3, S1PR4, S1PR5, SAAL1, SAC3D1, SACK1B, SACK1D, SACK1F, SACK1G, SACK1H, SACM1L,
SACS, SAE1, SAFB, SAFB2, SAG, SAILR, SALL1, SALL2, SALL4, SALL4P1, SAMD11, SAMD13, SAMD14, SAMD15, SAMD3, SAMD4B, SAMD5, SAMD8, SAMD9, SAMHD1, SAMM50, SAMSN1, SAMTOR, SANBR, SAP130,
SAP18, SAP30, SAP30-DT, SAP30BP, SAP30L, SAP30L-AS1, SAPCD2, SAPCD2P2, SAPCD2P4, SAR1A, SAR1B, SARAF, SARDH, SARM1, SARNP, SARS1, SARS2, SART1, SART3, SASH1, SASS6, SAT1, SAT1-DT, SAT2, SATB1,
SATB2, SATB2-AS1, SAV1, SAXO1, SAXO2, SAXO3, SAXO5, SAXO6, SAYSD1, SBDS, SBDSP1, SBF1, SBF1P1, SBF2, SBF2-AS1, SBK1, SBNO1, SBNO1-AS1, SBNO2, SBSPON, SC5D, SCAANT1, SCAF1, SCAF11, SCAF4,
SCAF8, SCAI, SCAMP1, SCAMP1-AS1, SCAMP2, SCAMP3, SCAMP4, SCAMP5, SCAND1, SCAND3, SCAP, SCAPER, SCARA3, SCARB1, SCARB2, SCARF1, SCARF2, SCARNA13, SCARNA16, SCARNA17, SCARNA2, SCAT1, SCAT8, SCCPDH, SCD,
SCD5, SCFD1, SCFD2, SCG3, SCG5, SCGN, SCHIP1, SCHLAP1, SCIMP, SCIN, SCIRT, SCLT1, SCLY, SCMH1, SCMH1-DT, SCML1, SCML2, SCML4, SCN11A, SCN1B, SCN3B, SCN4A, SCN4B, SCN5A, SCN8A,
SCN9A, SCNN1A, SCNN1B, SCNN1D, SCO1, SCO2, SCOC, SCP2, SCPEP1, SCRIB, SCRN1, SCRN2, SCRN3, SCRT1, SCUBE1, SCUBE1-AS1, SCUBE1-AS2, SCUBE3, SCYL1, SCYL2, SCYL3, SDAD1, SDAD1P1, SDC1, SDC2,
SDC3, SDC4, SDCBP, SDCBP2, SDCBP2-AS1, SDCCAG8, SDE2, SDF2, SDF2L1, SDF4, SDHA, SDHAF1, SDHAF2, SDHAF3, SDHAP1, SDHAP3, SDHAP4, SDHB, SDHC, SDHD, SDK1, SDK2, SDR39U1, SDSL, SEC11A,
SEC11C, SEC13, SEC14L1, SEC14L2, SEC14L4, SEC14L5, SEC16A, SEC1P, SEC22A, SEC22B, SEC22C, SEC23A, SEC23A-AS1, SEC23B, SEC23IP, SEC24A, SEC24B, SEC24B-AS1, SEC24C, SEC31A, SEC31B, SEC61A1, SEC61A2, SEC61B, SEC61G,
SEC61G-DT, SEC63, SECISBP2, SECISBP2L, SECTM1, SEH1L, SEL1L, SEL1L2, SEL1L3, SELENBP1, SELENOF, SELENOH, SELENOI, SELENOK, SELENOM, SELENON, SELENOO, SELENOOLP, SELENOP, SELENOS, SELENOT, SELENOV, SELENOW, SELPLG, SEM1,
SEMA3B, SEMA3C, SEMA3D, SEMA3F, SEMA3G, SEMA4A, SEMA4B, SEMA4C, SEMA4D, SEMA4F, SEMA4G, SEMA5A, SEMA5B, SEMA6A, SEMA6A-AS1, SEMA6A-AS2, SEMA6B, SEMA6C, SEMA6D, SEMA7A, SENCR, SENP1, SENP2, SENP3, SENP5,
SENP6, SENP7, SENP8, SEPHS1, SEPHS1P6, SEPHS2, SEPSECS, SEPTIN1, SEPTIN10, SEPTIN11, SEPTIN2, SEPTIN3, SEPTIN4, SEPTIN4-AS1, SEPTIN5, SEPTIN6, SEPTIN7, SEPTIN7-DT, SEPTIN7P13, SEPTIN7P2, SEPTIN7P6, SEPTIN7P9, SEPTIN8, SEPTIN9, SERAC1,
SERF2, SERGEF, SERHL, SERHL2, SERINC2, SERINC3, SERINC4, SERINC5, SERP1, SERP2, SERPINB1, SERPINB6, SERPINB8, SERPINB9, SERPINE1, SERPINE2, SERPINF1, SERPING1, SERPINH1, SERPINI1, SERTAD1, SERTAD2, SERTAD3, SERTAD3-AS1, SERTAD4,
SERTM1, SESN1, SESN2, SESN3, SESTD1, SET, SETBP1, SETBP1-DT, SETD1A, SETD1B, SETD2, SETD3, SETD4, SETD5, SETD6, SETD9, SETDB2, SETMAR, SETX, SEZ6, SEZ6L, SEZ6L2, SF1, SF3A1, SF3A2,
SF3A3, SF3B1, SF3B2, SF3B3, SF3B4, SF3B5, SF3B6, SFI1, SFMBT1, SFMBT2, SFPQ, SFR1, SFRP2, SFRP5, SFSWAP, SFT2D1, SFT2D2, SFT2D3, SFTA2, SFTA3, SFTPB, SFTPC, SFTPD, SFXN1, SFXN2,
SFXN3, SFXN4, SFXN5, SGCA, SGCB, SGCE, SGF29, SGIP1, SGK1, SGK2, SGK3, SGMS1, SGMS2, SGO1, SGO2, SGPP1, SGPP2, SGSH, SGSM1, SGSM2, SGSM3, SGTA, SGTB, SH2B1, SH2B2,
SH2B3, SH2D2A, SH2D3C, SH2D4A, SH2D5, SH2D6, SH2D7, SH3BGR, SH3BGRL3, SH3BP1, SH3BP2, SH3BP4, SH3BP5, SH3BP5L, SH3GL1, SH3GL1P1, SH3GL2, SH3GL3, SH3GLB1, SH3GLB2, SH3KBP1, SH3PXD2A, SH3PXD2B, SH3RF1, SH3RF3,
SH3TC1, SH3YL1, SHANK1, SHANK2, SHARPIN, SHB, SHBG, SHC1, SHC2, SHC4, SHD, SHE, SHF, SHFL, SHH, SHISA2, SHISA3, SHISA4, SHISA5, SHISA7, SHISA8, SHISA9, SHISAL1, SHISAL2A, SHISAL2B,
SHKBP1, SHLD2, SHLD3, SHMT1, SHMT2, SHOC2, SHOX2, SHPK, SHPRH, SHQ1, SHROOM1, SHROOM2, SHROOM3, SHROOM4, SHTN1, SIAE, SIAH1, SIAH2, SIDT1, SIDT2, SIGIRR, SIGLEC1, SIGLEC11, SIGLEC15, SIGLEC16,
SIGLEC6, SIGLEC9, SIGLECL1, SIGMAR1, SIK2, SIK3, SIKE1, SIL1, SIM1, SIM2, SIMC1, SIN3A, SIN3B, SINHCAF, SIPA1, SIPA1L1, SIPA1L3, SIRAL1, SIRAL2, SIRPA, SIRPB1, SIRPB2, SIRT1, SIRT2, SIRT3,
SIRT4, SIRT5, SIRT6, SIRT7, SIVA1, SIX1, SIX2, SIX4, SIX5, SKA1, SKA2, SKA3, SKAP1, SKAP2, SKI, SKIC2, SKIC3, SKIC8, SKIDA1, SKIL, SKOR1, SKOR2, SKP1, SKP2, SLA,
SLAIN1, SLAIN2, SLAMF7, SLAMF8, SLBP, SLC10A3, SLC10A4, SLC11A1, SLC11A2, SLC12A2, SLC12A2-DT, SLC12A4, SLC12A5, SLC12A5-AS1, SLC12A6, SLC12A7, SLC12A8, SLC12A9, SLC12A9-AS1, SLC13A3, SLC13A5, SLC15A1, SLC15A3, SLC15A4, SLC16A1,
SLC16A10, SLC16A11, SLC16A12, SLC16A13, SLC16A14, SLC16A14P1, SLC16A2, SLC16A3, SLC16A5, SLC16A6, SLC16A7, SLC16A8, SLC16A9, SLC17A3, SLC17A5, SLC17A7, SLC17A9, SLC18A2, SLC19A1, SLC19A2, SLC1A1, SLC1A2, SLC1A3, SLC1A3-AS1, SLC1A4,
SLC1A5, SLC1A6, SLC1A7, SLC20A1, SLC20A2, SLC22A11, SLC22A15, SLC22A16, SLC22A17, SLC22A2, SLC22A23, SLC22A3, SLC22A31, SLC22A4, SLC22A5, SLC23A2, SLC24A1, SLC24A3, SLC24A4, SLC25A1, SLC25A10, SLC25A11, SLC25A12, SLC25A13, SLC25A14,
SLC25A15, SLC25A16, SLC25A17, SLC25A19, SLC25A1P5, SLC25A2, SLC25A20, SLC25A21, SLC25A22, SLC25A23, SLC25A24, SLC25A25, SLC25A26, SLC25A27, SLC25A28, SLC25A29, SLC25A3, SLC25A30, SLC25A31, SLC25A32, SLC25A33, SLC25A34, SLC25A35, SLC25A36, SLC25A37,
SLC25A38, SLC25A39, SLC25A39P2, SLC25A3P1, SLC25A4, SLC25A40, SLC25A42, SLC25A43, SLC25A44, SLC25A45, SLC25A46, SLC25A48, SLC25A5, SLC25A5-AS1, SLC25A51, SLC25A51P4, SLC25A52, SLC25A53, SLC25A6, SLC26A1, SLC26A10P, SLC26A11, SLC26A2, SLC26A5, SLC26A6,
SLC26A8, SLC27A1, SLC27A2, SLC27A3, SLC27A4, SLC27A5, SLC27A6, SLC28A2-AS1, SLC29A1, SLC29A2, SLC29A3, SLC29A4, SLC2A1, SLC2A1-DT, SLC2A10, SLC2A11, SLC2A12, SLC2A13, SLC2A14, SLC2A3, SLC2A4, SLC2A4RG, SLC2A5, SLC2A6, SLC2A8,
SLC2A9, SLC2A9-AS1, SLC30A1, SLC30A10, SLC30A2, SLC30A3, SLC30A4, SLC30A5, SLC30A6, SLC30A6-DT, SLC30A7, SLC30A8, SLC30A9, SLC31A1, SLC31A2, SLC32A1, SLC33A1, SLC33A2, SLC34A2, SLC34A3, SLC35A1, SLC35A2, SLC35A3, SLC35A4, SLC35A5,
SLC35B1, SLC35B2, SLC35B3, SLC35B4, SLC35C1, SLC35D1, SLC35D4, SLC35E1, SLC35E2B, SLC35E3, SLC35E4, SLC35F2, SLC35F3, SLC35F4, SLC35F5, SLC35F6, SLC35G1, SLC35G2, SLC35G3, SLC35G4, SLC35G5, SLC35H1, SLC36A1, SLC36A4, SLC37A1,
SLC37A2, SLC37A3, SLC37A4, SLC38A1, SLC38A10, SLC38A11, SLC38A12, SLC38A2, SLC38A2-AS1, SLC38A3, SLC38A4, SLC38A4-AS1, SLC38A6, SLC38A7, SLC38A8, SLC38A9, SLC39A1, SLC39A10, SLC39A11, SLC39A12, SLC39A13, SLC39A13-AS1, SLC39A14, SLC39A3, SLC39A4,
SLC39A6, SLC39A7, SLC39A8, SLC39A9, SLC3A2, SLC40A1, SLC41A1, SLC41A2, SLC41A3, SLC41A3-AS1, SLC43A1, SLC43A2, SLC43A3, SLC44A1, SLC44A2, SLC44A3, SLC44A3-AS1, SLC45A1, SLC45A2, SLC45A3, SLC45A4, SLC46A1, SLC46A2, SLC46A3, SLC47A1,
SLC47A1P1, SLC47A2, SLC48A1, SLC49A3, SLC49A4, SLC4A10, SLC4A11, SLC4A1AP, SLC4A2, SLC4A3, SLC4A4, SLC4A7, SLC4A8, SLC4A8-AS1, SLC50A1, SLC51A, SLC51B, SLC52A1, SLC52A2, SLC5A1, SLC5A2, SLC5A3, SLC5A5, SLC5A6, SLC5A7,
SLC60A1, SLC60A2, SLC60A2-DT, SLC61A1, SLC66A1, SLC66A1LP, SLC66A2, SLC66A3, SLC67A1, SLC67A2, SLC68A1, SLC6A1, SLC6A11, SLC6A12, SLC6A12-AS1, SLC6A15, SLC6A16, SLC6A18, SLC6A2, SLC6A20, SLC6A3, SLC6A4, SLC6A6, SLC6A7, SLC6A8,
SLC6A9, SLC71A1, SLC71A2, SLC71A3P, SLC75A1, SLC7A1, SLC7A10, SLC7A11, SLC7A11-AS1, SLC7A2, SLC7A5, SLC7A5-AS1, SLC7A5P1, SLC7A6OS, SLC7A7, SLC7A8, SLC8A1, SLC8A2, SLC8A3, SLC8B1, SLC9A1, SLC9A2, SLC9A3, SLC9A3-OT1, SLC9A5,
SLC9A6, SLC9A7, SLC9A7P1, SLC9A8, SLC9A9, SLC9B1, SLC9B2, SLC9D1, SLCO2A1, SLCO2B1, SLCO3A1, SLCO4A1, SLCO4A1-AS1, SLCO4C1, SLCO5A1, SLCO5A1-AS1, SLCO6A1, SLF1, SLF2, SLFN11, SLFN12, SLFN13, SLFN5, SLFNL1-AS1, SLIRP,
SLIRP-OT1, SLIT1, SLIT2, SLIT3, SLITRK2, SLITRK3, SLITRK4, SLITRK5, SLK, SLMAP, SLTM, SLU7, SLX4, SLX4IP, SLX9, SMAD1, SMAD2, SMAD3, SMAD4, SMAD5, SMAD6, SMAD7, SMAD9, SMAGP, SMAP1,
SMAP2, SMARCA2, SMARCA4, SMARCA5, SMARCAD1, SMARCAD1-DT, SMARCAL1, SMARCB1, SMARCC1, SMARCC2, SMARCD1, SMARCD2, SMARCD3, SMARCE1, SMC1A, SMC2, SMC3, SMC4, SMC5, SMC6, SMCHD1, SMCO4, SMCR8, SMDT1, SMG1,
SMG1P1, SMG1P3, SMG1P5, SMG5, SMG6, SMG7, SMG7-AS1, SMG9, SMIM10, SMIM10L1, SMIM10L2A, SMIM10L2B, SMIM12, SMIM13, SMIM14, SMIM14-DT, SMIM15, SMIM17, SMIM19, SMIM2-AS1, SMIM20, SMIM22, SMIM24, SMIM26, SMIM29,
SMIM29-AS1, SMIM3, SMIM30, SMIM43, SMIM7, SMKR1, SMNDC1, SMO, SMOC1, SMOX, SMPD1, SMPD2, SMPD3, SMPD4, SMPD4BP, SMPDL3A, SMS, SMTN, SMTNL2, SMU1, SMUG1, SMURF1, SMURF2, SMYD2, SMYD3,
SMYD4, SMYD5, SNAI1, SNAI2, SNAI3, SNAI3-AS1, SNAP23, SNAP25, SNAP25-AS1, SNAP29, SNAP47, SNAP91, SNAPC1, SNAPC2, SNAPC3, SNAPC4, SNAPC5, SNAPIN, SNCA, SNCAIP, SNCB, SND1, SNED1, SNF8, SNHG1,
SNHG10, SNHG11, SNHG12, SNHG15, SNHG16, SNHG17, SNHG18, SNHG19, SNHG20, SNHG21, SNHG25, SNHG26, SNHG28, SNHG29, SNHG3, SNHG31, SNHG32, SNHG33, SNHG4, SNHG5, SNHG7, SNHG8, SNIP1, SNN, SNORA10,
SNORA11B, SNORA13, SNORA14B, SNORA16A, SNORA21, SNORA24, SNORA24B, SNORA26, SNORA38, SNORA48, SNORA50C, SNORA57, SNORA63C, SNORA78, SNORA80B, SNORA84, SNORC, SNORD101, SNORD104, SNORD118, SNORD12C, SNORD13, SNORD15A, SNORD17, SNORD1C,
SNORD2, SNORD23, SNORD25, SNORD26, SNORD27, SNORD28, SNORD35B, SNORD3J, SNORD42B, SNORD43, SNORD46, SNORD48, SNORD49A, SNORD52, SNORD54, SNORD55, SNORD58A, SNORD58B, SNORD59A, SNORD60, SNORD63B, SNORD65C, SNORD84, SNORD95, SNORD96A,
SNPH, SNRK, SNRNP200, SNRNP25, SNRNP35, SNRNP40, SNRNP48, SNRNP70, SNRPA, SNRPA1, SNRPA1-DT, SNRPB, SNRPC, SNRPD1, SNRPD2, SNRPD3, SNRPE, SNRPG, SNRPN, SNTA1, SNTB1, SNTB2, SNTG1, SNU13, SNUPN,
SNURF, SNW1, SNX1, SNX10, SNX10-AS1, SNX11, SNX12, SNX13, SNX14, SNX15, SNX16, SNX17, SNX18, SNX19, SNX2, SNX20, SNX21, SNX22, SNX24, SNX25, SNX25P1, SNX27, SNX29, SNX3, SNX30,
SNX30-DT, SNX31, SNX32, SNX33, SNX4, SNX5, SNX6, SNX7, SNX8, SOAT1, SOAT2, SOBP, SOCS1, SOCS2, SOCS2-AS1, SOCS3, SOCS3-DT, SOCS4, SOCS5, SOCS5P3, SOCS5P5, SOCS6, SOCS7, SOD1, SOD2,
SOHLH1, SOHLH2, SON, SORBS1, SORBS3, SORCS1, SORCS2, SORCS3, SORL1, SORT1, SOS1, SOS2, SOWAHA, SOWAHC, SOWAHD, SOX1, SOX10, SOX12, SOX13, SOX18, SOX2, SOX2-OT, SOX21, SOX21-AS1, SOX30,
SOX6, SOX7, SOX8, SOX9, SOX9-AS1, SP1, SP100, SP110, SP140, SP140L, SP2, SP3, SP4, SP5, SP6, SP8, SP9, SPA17, SPACA1, SPACA6, SPACA9, SPAG1, SPAG4, SPAG5, SPAG6,
SPAG7, SPAG8, SPAG9, SPART, SPART-AS1, SPAST, SPATA1, SPATA12, SPATA13, SPATA13-AS1, SPATA17, SPATA18, SPATA2, SPATA20, SPATA22, SPATA24, SPATA2L, SPATA31G1, SPATA32, SPATA33, SPATA4, SPATA6, SPATA6L, SPATA7, SPATC1,
SPATC1L, SPATS1, SPATS2, SPATS2L, SPC24, SPCS1, SPCS2, SPCS3-AS1, SPDL1, SPDYA, SPDYC, SPECC1, SPECC1-DT, SPECC1L, SPECC1L-ADORA2A, SPEF2, SPEG, SPEN, SPEN-AS1, SPESP1, SPG21, SPHK1, SPHK2, SPHKAP, SPI1,
SPIB, SPICE1, SPIDR, SPIN1, SPIN2B, SPIN2P1, SPIN4, SPINDOC, SPINK2, SPINT1, SPINT2, SPIRE1, SPIRE2, SPMAP2, SPMAP2L, SPMIP4, SPMIP5, SPMIP8, SPN, SPNS1, SPNS2, SPO11, SPOCD1, SPOCK1, SPOCK2,
SPOCK3, SPON2, SPOP, SPOPL, SPOUT1, SPP1, SPPL2A, SPPL2B, SPPL3, SPR, SPRED1, SPRED2, SPRED3, SPRING1, SPRR1A, SPRTN, SPRY1, SPRY2, SPRY4, SPRYD3, SPRYD4, SPRYD7, SPSB1, SPSB3, SPSB4,
SPTAN1, SPTBN1, SPTBN2, SPTBN4, SPTBN5, SPTLC1, SPTLC2, SPTSSA, SPTY2D1, SPX, SQLE, SQLE-DT, SQOR, SQSTM1, SRA1, SRBD1, SRC, SRCAP, SRCAP-AS1, SRCIN1, SRD5A1, SRD5A2, SRD5A3, SRD5A3-AS1, SREBF1,
SREBF2, SREK1, SREK1IP1, SRF, SRFBP1, SRGAP1, SRGAP2, SRGAP2B, SRGAP2C, SRGAP3, SRGN, SRI, SRL, SRM, SRMS, SRP14, SRP14-DT, SRP19, SRP54, SRP68, SRP72P2, SRP9, SRPK1, SRPK2, SRPK2P1,
SRPK3, SRPRA, SRPRB, SRPX, SRR, SRRD, SRRM1, SRRM2, SRRM2-AS1, SRRM3, SRRM5, SRRT, SRSF1, SRSF10, SRSF11, SRSF12, SRSF2, SRSF3, SRSF4, SRSF5, SRSF6, SRSF7, SRSF8CP, SRSF9, SRXN1,
SS18, SS18L1, SS18L2, SSB, SSBL5P, SSBP1, SSBP2, SSBP3, SSBP3P4, SSBP3P5, SSBP3P6, SSBP4, SSC4D, SSC5D, SSH1, SSH2, SSH3, SSNA1, SSPN, SSPN-AS1, SSPOP, SSR1, SSR2, SSR3, SSR4,
SSR4P1, SSRP1, SSTR2, SSTR3, SSU72, SSU72-AS1, SSX2IP, ST13, ST13P17, ST13P19, ST13P4, ST14, ST18, ST20, ST20-MTHFS, ST3GAL1, ST3GAL2, ST3GAL3, ST3GAL4, ST3GAL5, ST3GAL6, ST6GAL1, ST6GAL2, ST6GALNAC2, ST6GALNAC3
